# posterior spermathecal-uterine valve cell

Organism: Caenorhabditis elegans
Source: WormBase anatomy annotations

valve made of a single syncytium cell connecting spermatheca and uterine of posterior arm of hermaphrodite gonad.

Genes expressed here: WBPaper00032329 (11):
let-7 lin-4 mir-240 mir-243 mir-246 mir-259 mir-53 mir-71 mir-786 mir-83 mir-84

Identifier: WBbt:0006867
Parent terms: is a spermathecal-uterine valve cell; part of posterior spermathecal-uterine junction
